Disease: Phelan-McDermid syndrome due to 22q13.3 deletion
Species: Homo sapiens
Database: Orphanet rare diseases and associated genes
Identifier: ORPHA:662169
Parent terms: is a Partial deletion of the long arm of chromosome 22 syndrome; is a Phelan-McDermid syndrome

Associated genes (1):
- SHANK3 (SH3 and multiple ankyrin repeat domains 3): role in the phenotype, PMID:21841781
